Phenotype: fusion of middle ear ossicles
Species: Mus musculus
Database: Mouse Genome Informatics, Mammalian Phenotype annotations of single-gene genotypes
Description: union of the three small bones of the middle ear into a single structure
Identifier: MP:0003740
Synonyms: fused middle ear ossicles; middle ear ossicle fusion
Parent terms: is a abnormal middle ear ossicle morphology
Child terms with annotated genes: incudomalleolar fusion (3)

Genes whose perturbation gives this phenotype (5):
- Isl1 (ISL1 transcription factor, LIM/homeodomain): Isl1<Drsh>/Isl1<+> PMID:21936904
- Eya1 (EYA transcriptional coactivator and phosphatase 1): Eya1<tm1Rilm>/Eya1<tm1Rilm> PMID:10471511
- Ank (progressive ankylosis): Ank<tm1.1Kng>/Ank<tm1.1Kng> PMID:17186460
- Nog (noggin): Nog<tm1Amc>/Nog<tm1Amc> PMID:18096605
- Gbx2 (gastrulation brain homeobox 2): Gbx2<tm1.1Mrt>/Gbx2<tm1.1Mrt> PMID:15996652

Further genes annotated to more specific terms (2):
Ednra, Enpp1
